Organism: Homo sapiens
Source: miEAA, NPInter mature

microRNAs (1):
hsa-miR-106a-3p

microRNA set: RP11-447D11.2
